Transcription factor: PTF1A (pancreas associated transcription factor 1a)
Species: Homo sapiens
Database: TransmiR v3, ChIP-seq

Level 1: binding at a predicted promoter (34):
hsa-mir-3529, hsa-mir-7854, hsa-mir-760, hsa-mir-128-1, hsa-mir-563, hsa-mir-3605, hsa-mir-4291, hsa-mir-4796, hsa-mir-4260, hsa-mir-1184-1, hsa-mir-6868, hsa-mir-568, hsa-mir-24-2, hsa-mir-612, hsa-mir-4794, hsa-mir-7973-2, hsa-mir-27a, hsa-mir-23a, hsa-mir-12136, hsa-mir-5571, hsa-mir-548v, hsa-mir-4451, hsa-mir-3134, hsa-mir-4999, hsa-mir-3174,
hsa-mir-548f-1, hsa-mir-6504, hsa-mir-3664, hsa-mir-6072, hsa-mir-4323, hsa-mir-661, hsa-mir-550a-3, hsa-mir-550a-2, hsa-mir-1303

Level 2: binding at a promoter supported by high-throughput data (5):
hsa-mir-3646, hsa-mir-375, hsa-mir-4461, hsa-mir-4485, hsa-mir-4750
